# omegasome membrane

Organism: Macaca mulatta
Source: Gene Ontology annotations
Aspect: cellular component
Evidence codes: IEA electronic annotation

Any membrane that is part of an omegasome.

Genes annotated directly (2):
- EMC6 (ER membrane protein complex subunit 6): located in, IEA
- ULK1 (unc-51 like autophagy activating kinase 1): located in, IEA

Further genes annotated to more specific terms (2):
ATG14, ZFYVE1

Identifier: GO:1903349
Parent terms: is a bounding membrane of organelle; part of omegasome
Child terms with annotated genes: extrinsic component of omegasome membrane (2)
